# Ritscher-Schinzel syndrome

Organism: Drosophila melanogaster
Source: Alliance of Genome Resources disease annotations
Evidence codes: IEA electronic annotation

A syndrome characterized by craniofacial (prominent occiputal and forehead, hypertelorism, ocular coloboma, cleft palate), cerebellar (Dandy-Walker malformation, cerebellar vermis hypoplasia) and cardiac (tetralogy of Fallot, atrial and ventricular septal defects) anomalies.

Associated genes (2):
- CG8202 (uncharacterized protein): implicated via orthology, IEA based on VPS35L (Hsa), Vps35l (Mmu)
- CRMP (Collapsin Response Mediator Protein): implicated via orthology, IEA based on DPYSL5 (Hsa)

Further genes annotated to more specific terms (2):
- Strump (Strumpellin)
- CG9951 (uncharacterized protein)

Identifier: DOID:0060565
Synonyms: 3C syndrome; CCC dysplasia; craniocerebellocardiac dysplasia; Dandy-Walker-like malformation with atrioventricular septal defect; RTSC
Parent terms: is a monogenic disease; is a atrial heart septal defect; is a Dandy-Walker syndrome; is a Multiple Abnormalities; is a Craniofacial Abnormalities
Child terms with annotated genes: Ritscher-Schinzel syndrome 1 (1); Ritscher-Schinzel syndrome 2 (1)
